# histone H3K9 demethylase activity

Organism: Xenopus laevis
Source: Gene Ontology annotations
Aspect: molecular function
Evidence codes: IEA electronic annotation

Catalysis of the removal of a methyl group from a modified lysine residue at position 9 of the histone H3 protein.

Genes annotated directly: enables, IEA (11):
- kdm3b.S (lysine (K)-specific demethylase 3B S homeolog)
- kdm4a.S (lysine (K)-specific demethylase 4A S homeolog)
- kdm3a.S (lysine (K)-specific demethylase 3A S homeolog)
- kdm3a.L (lysine (K)-specific demethylase 3A L homeolog)
- kdm4c.L (lysine (K)-specific demethylase 4C L homeolog)
- jmjd1c.L (jumonji domain containing 1C L homeolog)
- kdm3b.L (lysine (K)-specific demethylase 3B L homeolog)
- kdm4c.S (lysine (K)-specific demethylase 4C S homeolog)
- kdm1a.L (lysine (K)-specific demethylase 1A L homeolog)
- kdm4a.L (lysine (K)-specific demethylase 4A L homeolog)
- jmjd1c.S (jumonji domain containing 1C S homeolog)

Identifier: GO:0032454
Synonyms: histone demethylase activity (H3-K9 specific); histone H3-K49 demethylase activity; histone H3-methyl-lysine-9 demethylase activity
Parent terms: is a histone H3 demethylase activity
Child terms with annotated genes: histone H3K9me/H3K9me2 demethylase activity (4); histone H3K9me2/H3K9me3 demethylase activity (4)
